# phosphatidylinositide

Organism: Homo sapiens
Source: Harmonizome dataset GeneRIF Biological Term Annotations
Set type: biological term
Association: gene-biological term associations from literature-supported statements describing functions of genes
Measurement: association by literature curation

Genes (11):
AKT1, IGF1R, IL13, IL4, ITGAV, MTOR, PIK3CA, PIK3CG, PTPRQ, RPS6KB1, TLR2
